GO term: L-kynurenine transmembrane transporter activity
Species: Gallus gallus
Database: Gene Ontology annotations
Description: Enables the transfer of L-kynurenine from one side of a membrane to the other.
Identifier: GO:0140926
Parent terms: is a L-amino acid transmembrane transporter activity
Aspect: molecular function
Evidence codes: IEA electronic annotation

Genes annotated directly (1):
- SLC7A11 (solute carrier family 7 member 11): enables, IEA
